Tremor, Rubral
Homo sapiens, DisGeNET, all sources

UMLS: C0750940
Class: Disease or Syndrome

Score 0.3 or more (16):
- ABCB7 (ATP binding cassette subfamily B member 7)
- ARCN1 (archain 1 coat protein complex I subunit delta)
- ATP7A (ATPase copper transporting alpha)
- CACNA1A (calcium voltage-gated channel subunit alpha1 A)
- CACNB4 (calcium voltage-gated channel auxiliary subunit beta 4)
- CP (ceruloplasmin)
- EGR3 (early growth response 3)
- GABRA1 (gamma-aminobutyric acid type A receptor subunit alpha1)
- GABRA4 (gamma-aminobutyric acid type A receptor subunit alpha4)
- NPC1 (NPC intracellular cholesterol transporter 1)
- SCN8A (sodium voltage-gated channel alpha subunit 8)
- SLC2A1 (solute carrier family 2 member 1)
- SOX2 (SRY-box transcription factor 2)
- CACNA2D2 (calcium voltage-gated channel auxiliary subunit alpha2delta 2)
- UROC1 (urocanate hydratase 1)
- HCN1 (hyperpolarization activated cyclic nucleotide gated potassium channel 1)

Score below 0.1, mostly text-mined (2):
- CIT (citron rho-interacting serine/threonine kinase)
- GK5 (glycerol kinase 5)
